erythrokeratodermia variabilis et progressiva 5
Homo sapiens, Rat Genome Database disease ontology annotations

An erythrokeratodermia variabilis that has material basis in homozygous mutation in the KRT83 gene on chromosome 12q13.

Identifier: DOID:0080251
Synonyms: EKVP5
Parent terms: is a erythrokeratodermia variabilis; is a autosomal recessive disease
Evidence codes: IAGP association of genotype and phenotype

Genes annotated directly (1):
- KRT83 (keratin 83): IAGP from OMIM; IAGP from ClinVar PMID:25741868; IAGP from ClinVar PMID:28492532
